GO term: 'de novo' AMP biosynthetic process
Species: Candida dubliniensis CD36
Database: Gene Ontology annotations
Description: The chemical reactions and pathways resulting in the formation of adenosine monophosphate (AMP) from inosine 5'-monophosphate (IMP).
Identifier: GO:0044208
Parent terms: is a AMP biosynthetic process
Aspect: biological process
Evidence codes: IEA electronic annotation

Genes annotated directly (2):
- ADE12 (adenylosuccinate synthase): acts upstream of or within, IEA
- ADE13 (adenylosuccinase): acts upstream of or within, IEA
